GO term: protein-arginine omega-N asymmetric methyltransferase activity
Species: Xenopus laevis
Database: Gene Ontology annotations
Description: Catalysis of the addition of a second methyl group to methylated peptidyl-arginine. Methylation is on the same terminal nitrogen (omega nitrogen) residue that was previously methylated, resulting in asymmetrical peptidyl-N(omega),N(omega)-dimethylated arginine residues.
Identifier: GO:0035242
Synonyms: protein arginine omega-N asymmetric methylase activity; protein arginine omega-N asymmetric methyltransferase activity
Parent terms: is a protein-arginine N-methyltransferase activity
Aspect: molecular function
Evidence codes: IEA electronic annotation; ISS sequence or structural similarity

Genes annotated directly (2):
- carm1.S (coactivator associated arginine methyltransferase 1 S homeolog): enables, IEA; ISS
- prmt6.S (protein arginine methyltransferase 6 S homeolog): enables, IEA; ISS

Genes annotated directly: enables, IEA (6):
- prmt1.L (protein arginine methyltransferase 1 L homeolog)
- prmt3.S (protein arginine methyltransferase 3 S homeolog)
- prmt8.S (protein arginine methyltransferase 8 S homeolog)
- prmt1.S (protein arginine methyltransferase 1 S homeolog)
- prmt2.L (protein arginine methyltransferase 2 L homeolog)
- carm1l.L (coactivator associated arginine methyltransferase 1 like L homeolog)
